membrane part (part 2 of 2)
Homo sapiens, Harmonizome dataset COMPARTMENTS Curated Protein Localization Evidence Scores

Any constituent part of a membrane, a double layer of lipid molecules that encloses all cells, and, in eukaryotes, many organelles; may be a single or double lipid bilayer; also includes associated proteins. (Gene Ontology, GO_0044425)

Set type: cellular component
Association: protein-cellular component associations by integrating evidence from manual literature curation
Measurement: association by literature curation

Genes, continued:
CLEC9A, SMIM11, SMIM15, SMIM14, SMIM19, AQP11, LSMEM1, LSMEM2, CD200R1, TAPBPL, NECTIN3, SLC17A8, TPCN1, SLC4A2, SLC4A8, MXRA7, MXRA8, IGSF9, IGSF5, IGSF1, IGSF3, HACL2, SLC37A1, TCTA, CASD1,
MAOB, MAOA, TAAR6, TAAR1, TAAR2, TAAR8, VSTM5, VSTM4, VSTM1, ABCB1, ABCB7, CTXN1, CTXN2, CTXN3, SLCO2B1, BEAN1, LRP6, LRP4, LRP5, STIM2, OR51S1, C8B, C8G, CAMLG, EBPL,
UTS2R, OR4K13, LRRC19, LRRC15, SVOP, CCDC107, CFAP65, CHRNA1, SPATA9, AQP12B, AQP12A, CWH43, SIRPG, SIRPA, ILDR2, ILDR1, IL3RA, CFAP47, RELT, DIPK1C, DIPK1B, RHBDL3, MDGA2, FAM168B, TEX10,
SLCO1A2, CDRT15L2, KHDC1, C20orf141, TP53I11, PLLP, RNF128, RNF122, RNF121, RMDN2, RMDN3, UBE2J2, SLC45A4, SLC45A1, BPNT2, CHKB, DSE, CNGB3, SLC22A23, SLC22A20P, SLC22A24, SCARF2, HRCT1, TAS2R20, PCDH10,
PCDH17, PCDH15, PCDH18, PCDH19, LIME1, TSBP1, ALPG, VTI1A, VTI1B, CHSY3, CHSY1, COMT, OR52L2P, ZDHHC20, ZDHHC21, ZDHHC22, ZDHHC23, ZDHHC24, MS4A8, MS4A7, MROH7, DSC2, DSC3, DSC1, KCNN4,
KCNN3, OR2F1, NUP155, SORCS1, SORCS2, SORCS3, CREB3L2, FOXRED1, KCNT2, ATRNL1, MUC15, OR52K1, GPR119, OR2L3, LRRN3, LRRN2, COX7B2, IFITM5, CCDC180, P2RY10, P2RY11, P2RY13, SHISA4, OR5W2, SHISA8,
OSCAR, COX6C, ARHGAP42, TMEM130, TMEM131, TLCD5, TMEM134, TMEM135, TMEM138, TMEM139, SLC35H1, SLC35C1, AUP1, CLDND1, CLDND2, PCDHGA1, RABAC1, SERP2, OR1E1, TMBIM4, TMBIM1, DRD2, DRD1, GLG1, TTC9B,
ENTPD7, ENTPD3, ENTPD8, ODF4, TMEFF1, TLR10, SUCNR1, FAM209B, SEL1L, FAM209A, STUM, KIAA2013, EMP3, GABRR3, TRIM59, KRTCAP2, KRTCAP3, IL33R, SLC29A4, SLC29A3, MRAP, OR5AK3P, DNAJC15, OR10Z1, CD248,
TMEM131L, CLEC4G, CLEC4F, CLEC4E, CLEC4D, CLEC4C, TBC1D9B, CDH11, CDH10, CDH12, CDH15, CDH16, CDH19, CDH18, OR4A16, OR4A15, NPBWR1, PLAAT1, BCL2L1, PRAF2, NEGR1, TMEM50B, TMEM50A, TMED6, TMED5,
TMED4, TMED9, OR9I1, MFSD11, OR5D18, MFSD12, OR5D13, CD99L2, OR5D14, OR5D16, TP53I13, SIGIRR, FAM20B, NIPAL1, NIPAL2, NIPAL3, NIPAL4, SLC47A2, SLC47A1, SERINC5, SERINC4, SERINC1, SERINC2, PKDREJ, NPFFR1,
NPTN, HAVCR1, ARMH3, LAIR1, NPBWR2, TMEM201, TMEM202, TMEM203, TMEM204, TMEM205, PACC1, TMEM207, TMEM208, TMEM209, SLC6A16, OR2AK2, CALHM3, CALHM2, ADAM7, ADAM9, IL20RA, IL20RB, FAM87A, SCD, ERMAP,
TMEM65, TMEM64, TMEM62, TMEM61, TMEM60, SLC32A1, TMEM69, TMEM68, ITM2C, ITM2A, UGT8, UGT2B17, UGT2B10, UGT2B11, OR1M1, MIEF1, MIEF2, JAK2, TMEM267, C1orf159, LHFPL4, LHFPL5, LHFPL1, LHFPL2, FAM74A4,
FAM74A1, FAM74A3, TAS2R50, FAM163B, FAM163A, PTGES2, C3orf18, RMP64, PTPRCAP, UGT2B15, DNAJC16, DNAJC14, DNAJC18, NRM, IER3IP1, NUP210, KIAA0319L, DUOX2, PCNX4, PCNX3, PCNX2, CDHR3, CDHR4, CDHR5, OR5H15,
OR5H14, OR7E24, RNFT1, OR10R2, LEPROT, DGCR2, SMIM23, SMIM20, SMIM21, SMIM24, OR11L1, NOX5, CYSLTR2, CTAGE1, CTAGE4, QSOX2, ASTN1, LAPTM4A, LAPTM4B, SPATA31E1, CXCR1, CXCR4, CLRN2, CLRN3, CLRN1,
EVA1A, EVA1B, EVA1C, OR9A2, OR9A4, SLC9B1, LAYN, OR2V2, VNN2, VNN3P, CLDN25, HHATL, KLRG2, HHLA2, SPATA31A1, PRSS8, HEG1, GOLM2, PXMP4, KLRB1, NAALADL2, KNCN, MPV17L, POM121, BTNL9,
BTNL8, BTNL3, BTNL2, OR2M5, OR2M7, OR2M3, ZDHHC11B, MAMDC4, TCTN2, TCTN3, FATE1, LHFPL3, MPV17L2, FAM187A, SYNE3, AVL9, OR8B12, ZFPL1, SV2A, SV2C, SV2B, OR14C36, PLXNC1, ZNRF4, LETM2,
CNPPD1, TMEM161A, TMEM161B, KIAA1549L, AMIGO1, AMIGO2, OR5AU1, TM7SF3, ATP2C2, GP2, EXTL1, EXTL2, MAN1A1, LRTM2, OR13J1, AP4B1, PIK3IP1, MAN2A2, MAN2A1, EDA2R, PTTG1IP, OR56A4, OR56A3, OR56A1, FAM8A1,
SLC13A1, SLC13A3, SLC13A5, LINC02903, VANGL1, ANKAR, BTN2A2, OR10J5, OR10J3, RNF112, GRINA, B2M, F10, OR6P1, MR1, SYPL2, TMEM179B, MRGPRE, CLIC6, CLIC4, CLIC5, CLIC2, CLIC3, CLIC1, AP2A2,
MSLNL, CH25H, DNAJB12, MPIG6B, DNAJB14, OR8U1, ATAT1, OCRL, HILPDA, TM2D2, TM2D3, HHAT, PLSCR2, PLSCR3, ABCG8, SPG7, KCNK9, KCNK4, KCNK7, PPAN-P2RY11, GNA14, GNA12, GNA13, GNA11, FRRS1L,
OR51H1, SMIM11P1, TMEM132E, TMEM132A, TMEM132B, OR52L1, BIN1, KIAA1549, FNDC9, FNDC4, FNDC5, KASH5, LRRC4B, OR5T1, OR5T3, OR5T2, MANSC1, ICMT, ATP6V0A1, ATP6V0A2, GAL3ST2, SPG11, FLVCR2, TMEM109, TMEM108,
TMEM102, TMEM101, TMEM105, SLC38A12, TMCC1, TMCC2, TMCC3, RECK, SPTBN1, PIANP, PEDS1-UBE2V1, DPEP3, TMEM270, EIF5A2, APOO, CCDC51, CABP7, TMEM74B, SLC25A53, SLC25A52, SLC25A51, UNC79, FICD, ACBD5, TIGIT,
RNF19B, RNF19A, OR5B17, PCDHB18P, TMEM273, NDFIP2, OR6X1, RNFT2, LETMD1, ECE2, EVC2, OR6C75, OR6C74, KIR3DL3, IL13RA2, HS3ST6, HS3ST4, OR2T10, OR2T11, OR2T12, OR7G2, OR7G3, OR7G1, FAAH2, ZP1,
ZP2, ZP4, TTYH2, TTYH3, OR9Q2, OR9Q1, MANEA, P2RX7, ESAM, DMAC2L, MPZL2, MPZL3, LILRP1, CPM, CPD, LMTK3, HHIP, GABRP, TMEM259, TM9SF4, TM9SF3, LINC00862, MFSD6L, OR3A1, OR3A3,
OR8H1, OR8H2, OR8H3, CMTM8, CMTM2, CMTM3, CMTM1, CMTM6, CMTM4, CMTM5, GNG2, DIABLO, UGT3A2, TMEM150A, TMEM150C, TMEM150B, LYSMD3, LYSMD4, OMG, CEACAM19, CTNS, TSPAN18, TSPAN10, GOLT1B, GOLT1A,
B4GALT3, B4GALT2, B4GALT5, OR5L1, OR5L2, FAM174B, LMF2, OR4B1, TMEM182, TMEM181, SLC68A1, TMEM187, TMEM186, HCAR1, TSPAN33, PDCD1, ARFGEF3, SEC22B, OR14K1, TMEM59, PRND, MACO1, TMEM54, TMEM52, TMEM53,
TMEM51, SNN, OR1B1, LSR, PRSS55, MPV17, CFAP95, TMEM154, NRN1L, SLFN12L, DHRS7B, MANBAL, CD177, C5orf15, CDON, RPRM, FAM234B, AGRN, OR13A1, GPAM, DNAJC25, DNAJC22, OR4D11, KMO, TMPO,
ABHD2, ABHD3, FZD1, FZD2, FZD3, FZD4, FZD5, FZD6, OR10W1, TMIGD2, WDFY4, GDPD1, SLC27A6, SLC27A3, PIP4P2, PIP4P1, SLC24A4, SLC24A5, SLC24A2, SLC24A3, C9orf57, CDC50B, LPAR6, LPAR5, SUN2,
SUN3, SUN5, ACKR1, OMA1, NSG2, ABCA10, ABCA13, OR51F1, OR51F2, CDH8, TECRL, PARL, SLC7A3, SLC9B2, MGAT5B, PAQR8, PAQR3, PAQR5, PAQR4, PAQR7, PAQR6, FADS3, FADS6, SLITRK4, SLITRK5,
SLITRK3, SLITRK1, PAPPA, ARMH4, OR2V1, OR2AP1, SLC30A10, FITM1, GREB1L, GPR45, ARMCX6, ARMCX4, ARMCX2, ARMCX1, FUT6, FUT5, FUT4, FUT3, FUT9, FUT8, VTCN1, APCDD1L, OR1J2, OR1J1, GXYLT1,
GXYLT2, AQP10, MGAT2, MGAT5, GNPTAB, JAML, USP30, CYP4Z1, LTAP1, OR5AP2, MOXD1, AP4E1, DPY19L2P2, RNF222, SEZ6L2, GPR141, GLT6D1, GPBAR1, KCNJ13, TMX4, TMX3, TMX2, OR56B4, OR56B1, TLCD2,
TLCD1, IGSF11, OR5AK2, RNF32-DT, TNFRSF10D, CYP20A1, OR14A16, OR11G2, SLCO5A1, APOL1, NOS1, SMAGP, VSIG10L, XYLT2, XYLT1, TMEM86A, TMEM86B, COMTD1, LAMP3, LAMP2, NAT14, UQCR11, ASAH2, DHODH, TRPM4,
TRPM6, TRPM7, TRPM3, SLC8A3, SLC8A2, GALNT16, GALNT14, GALNT15, GALNT12, GALNT13, GALNT10, GALNT11, GALNT18, KIRREL1, BRI3, AFG3L2, TAFA5, CACNA2D3, PTCRA, TOMM40L, SLC71A2, SLC71A3P, REEP1, REEP3, REEP5,
REEP4, REEP6, ARL6IP6, ARL6IP5, ARL6IP1, DISP2, DUOXA1, DUOXA2, TRAM1L1, ABCD3, ABCD2, DSEL, KCNH5, KCNH7, KCNH6, KCNH8, OR2H2, OR2H1, IGDCC4, OR51Q1, OR10G4, MAVS, IL10RA, TMEM45A, TMEM45B,
MSLN, LRRC3B, NDFIP1, PRIMA1, EVC, LRRC38, MFN1, CCDC167, UQCRQ, MINAR2, RNF148, ARRB2, ARRB1, TMEM156, LDAF1, SLC34A3, OR2AE1, UBR3, UBR4, NCKAP1, MEGF8, TMPRSS12, TMPRSS15, LRIG3, LRIG2,
LRIG1, CD302, CLPTM1L, SLCO1C1, DLG4, SYS1, SLC66A2, GABRG3, GABRG1, YWHAH-AS1, SPNS3, OR10G7, OR10G6, OR10G3, OR10G2, OR10G9, GRIK5, RNF149, RNF145, ASAH2B, NFXL1, ZPLD1, PPP1R3F, PPP1R3A, NSG1,
BTN2A3P, CNST, CASK, ADAM21, ADAM20, ADAM28, MMEL1, MEST, HEPACAM, USH2A, BAMBI, TAS2R40, SNHG28, SLC38A11, SLC38A10, TRAF3IP3, CDAN1, KCNK18, KCNK16, KCNK17, KCNK15, KCNK12, KCNK13, KCNK10, GPRC5D,
ALG11, TMEM213, TMEM215, SHISA3, NKPD1, COX14, SAYSD1, LAG3, SPEM2, C17orf78, OR8K1, OR8K3, CDCP1, TNMD, OR52I2, OR52I1, CDC14C, CDC14B, GPR179, GPR173, GPR174, CEACAM20, CEACAM21, PLAAT4, FAM171B,
OR5I1, LETM1, APLP1, OR4M2, OR4M1, OXER1, STOML3, DCAF17, SLC35E1, SLC35E2A, SLC35E3, SLC35E4, GET1, LINC02905, TMEM88, TMEM81, TMEM80, MYMK, TMEM8B, C2CD2L, EI24, OR14A2, OR1G1, PRCD, LPL,
CLECL1, CRELD1, JAM3, GALNT8, GALNT9, GALNT5, GALNT6, GALNT7, GALNT1, CD109, CPLANE1, SLC49A4, SLC25A22, SLC25A23, SLC25A21, SLC25A26, SLC25A27, SLC25A25, SLC25A28, SLC25A29, COLCA1, SNX14, TMEM87B, TMEM87A, LINC00477,
MICU3, NRG2, NRG4, MS4A10, MS4A12, C14orf180, CT83, OR10T2, CLEC2L, CLEC2A, DCST2, DCST1, OR6B1, OR6B2, OR6B3, DBH, CCDC90B, ISLR2, AREG, MRGPRX4, MRGPRX1, MRGPRX3, RUSF1, C16orf54, TMEM52B,
RDH16, SNORC, CD38, IFI27, PSD2, OR7A2P, ORMDL2, SUCO, OR9K2, MADCAM1, AMIGO3, FCGR3B, PIEZO2, PIEZO1, CALHM6, CALHM4, CALHM5, FXYD6, FXYD7, FXYD4, OR51A4, GPRC5B, FAT4, OGFOD3, GALNT17,
HIGD1A, HIGD1C, HIGD1B, TRAF2, TRAF3, TRAF5, TRAF6, NPR2, NPR3, TMEM184A, TMEM184B, TMEM184C, OR5A2, OR5A1, NRSN1, NRSN2, GRM8, GRM2, GRM3, OR4E2, OR4C46, OR4C45, UPK3BL1, TMEM222, TMEM223,
TMEM220, TMEM221, ENTREP3, MICB, DHRS3, HRK, LRTM1, CDKAL1, GPR78, OR14I1, MS4A6A, OR4X1, OR4X2, LTBR, SLCO6A1, MARVELD3, SMCO3, SMCO2, SMCO1, SMCO4, PRSS21, CD180, PCDHGA12, TMEM167B, TMEM167A,
PROM2, SLC27A1, RNASEK, OR5AS1, SDC2, SDC3, ERAP2, DGKE, TXNDC15, TXNDC11, FOCAD, EMCN, TECTA, TECTB, SLC38A4, HACD3, HACD2, HACD4, ARSH, OR8K5, MYO9A, ATAD3A, GPR153, ANKRD46, ATRAID,
FIBCD1, CARD19, SLC10A3, SLC10A7, SLC10A6, SLC10A5, SLC10A4, ITPRIPL2, ITPRIPL1, CYBRD1, POFUT4, POFUT3, PNLDC1, DCHS1, DCHS2, C6orf89, TMEM132C, OR56A5, STEAP3, STEAP4, P4HTM, IL18R1, TMEM39B, TMEM39A, GPAT2,
CHRNA10, NPDC1, SERTM1, ABCA6, ABCA5, RTP4, RTP5, RTP2, RTP3, RTP1, LVRN, KCNU1, TNFSF9, CHPT1, RNF31, INTS2, INTS1, INTS5, NCEH1, TSNARE1, YME1L1, GJB7, FNDC3A, FNDC3B, SPACA4,
CCDC136, SPACA1, SPACA3, PLAAT3, PLXNA3, PLXNA1, PLXNA4, SCAI, OR4P4, DEMA1, OR2B11, SYNGR1, OR5AN1, UGCG, SDK1, SDK2, THSD1, RETREG3, RETREG1, RETREG2, PTCHD4, NRXN2, OR4D9, TMC4, TMC6,
TMC7, TMC1, TMC2, TMC3, TMC8, ASGR2, CLEC14A, CLCN2, CLCN7, CLCN4, OR10D3, RNF130, RNF133, PGBD5, SLC39A12, SLC39A10, SLC39A11, BMP1, NALF2, NALF1, GRIN2D, LMBRD2, LMBRD1, TAS2R14, TAS2R10,
TAS2R13, DIO1, DIO2, DIO3, CYSTM1, RRP12, OR8S1, IL2RA, TPCN2, CMTR2, SLC37A2, SLC37A3, MMP25, MMP23B, B3GNT4, B3GNT5, B3GNT6, B3GNT7, B3GNT8, B3GNT9, GINM1, YIF1B, TMCO5B, TMCO5A, ENTREP1,
ENTREP2, HJV, FAXC, OR2G3, OR2G2, OR2G6, MTNAP1, MANEAL, STOML1, NT5E, TMEM200C, GNAQ, GNAZ, GNAL, METTL25B, SLC43A3, SLC43A2, TREML2, CD8B2, OR51T1, SLC44A3, SLC44A4, SLC44A5, COQ2, MUC21,
OR52J3, GPR101, GPR107, GPR108, MFAP3L, BRICD5, LRRC66, HEPHL1, SIRAL2, OR5V1, LEMD1, TMEM127, TMEM121, TMEM129, TMEM128, SLC35B1, SLC35B3, SLC35B4, PCDHG@, BIRC2, TMEM35A, TRARG1, BRI3BP, TMEM14EP, TIMMDC1,
DLL4, IFI6, STX7, TCP11, TMEM143, TMEM140, JKAMP, DNAJC25-GNG10, SUSD6, SUSD5, TMEM89, MIR3187, TMEM82, SMO, ATP8B3, ATP8B2, ATP8B4, MCOLN3, MCOLN2, RTN4R, OCSTAMP, HEPACAM2, IGHM, ZGRF1, ROMO1,
OR7A17, PSCA, NOC4L, KCNE3, KCNE4, SYNDIG1L, UMODL1, SMIM3, SMIM7, UQCC5, SMIM8, OR51L1, OR52B6, OR52B4, MYRFL, MOGAT2, MOGAT3, MOGAT1, METTL23, SPNS1, SPNS2, FRRS1, ERMARD, GLRA3, GLRA4,
OR4C15, OR4C16, OR4C11, OR4C13, OR4C12, CD164L2, SHISA5, LHFPL7, SHISA7, TMEM217, TMEM216, SHISA2, TMEM214, COX10, COX11, TMEM219, TMEM218, COX16, BET1, ALCAM, TGFBR1, OR2AJ1, CANT1, OR5AR1, GNAO1,
PRLR, TMEM78, TMEM79, TMEM71, TMEM72, TMEM74, MS4A18, MS4A14, MS4A15, OR1L8, OR1L4, OR1L6, OR1L1, OR1L3, NALCN, MBTPS1, SLC67A2, HCST, ZBED8L, MFSD6, B3GALNT2, B3GALNT1, GNAT1, GNAT3, PCDH9,
PLPP2, PLPP3, KIAA0319, B3GLCT, B3GALT4, B3GALT5, B3GALT6, B3GALT2, OR13C4, OR13C5, OR13C2, OR13C3, OR13C8, OR13C9, FAM194C, TNFRSF8, GUCY2C, SNPH, SLC2A14, SLC2A13, SLC2A12, SLC2A11, GSG1, PLSCR4, ABCG4,
ABCG5, PARM1, HERPUD2, FCGRT, SLC25A20, MYORG, LY6G6F, OR10Q1, TRPV3, SLCO4C1, NRROS, PDE3A, PDE3B, SPATA31A7, SUSD4, SUSD2, SUSD3, SUSD1, SLC26A10P, SLC5A12, SLC5A10, SLC5A11, C11orf87, LMBR1, OR13D1,
OR12D1, OR12D2, OR12D3, SLC9C2, SLC9C1, OR2W3, OR2W1, SLC39A8, SLC39A9, SLC39A3, SLC39A4, SLC39A5, TMEM63A, TMEM63C, TMEM63B, OR51D1, OR52E8, SEMA5B, SEMA5A, LYNX1, TRAM2, VAMP5, VAMP4, C19orf38, LIM2,
SLC23A3, GIMAP5, GIMAP1, GIMAP2, OR52W1, DNAJC1, GOSR2, HECTD4, LRRC37A, GPR26, GPR27, FCRL5, PLXNB3, OR4S1, OR4S2, PRTG, WLS, MFAP3, TAS2R8, TNFSF18, SFXN4, SFXN5, SFXN2, SFXN3, SFXN1,
TAS2R1, OR52A4P, C1GALT1C1, PLD5, ORAI2, ORAI3, GABRA1, SLC30A9, SLC30A8, SLC30A4, SLC30A7, SLC30A6, SLC30A1, SLC30A2, XKR9, XKR8, DRAM1, DRAM2, EFNA2, CLCC1, DENND5B, CRLS1, OR6Q1, MPPE1, LILRB5,
LILRB4, LILRB2, SSMEM1, FKTN, KREMEN1, FAM156A, TYRP1, CD300A, EPHX1, EPHX4, CSMD2, CSMD3, CSMD1, CD300LB, NINJ1, NPSR1, SLC16A9, SLC15A3, SLC15A4, SLC15A5, OR6M1, DSG2, DSG3, DSG4, KCNJ9,
LRRC37B, TMEM266, OR2J2, OR2J3, TMEM198, CALN1, CBARP, FAM174C, AIFM2, IL17RE, IL17RD, IL17RC, UCP1, UCP3, FFAR4, NUP210L, LRRC52, LRRC53, LRRC55, OSBPL5, GPR137C, ERMP1, OR4K5, OR4K1, OR4K2,
MICOS10, AADACL4, GJB3, GJB5, GJB4, MARCHF4, MARCHF3, MARCHF2, TMEM177, TMEM174, TMEM175, MARCHF9, MARCHF8, TMEM171, TMEM100, OR2AG2, OR2AG1, GJA10, FREM2, VSTM2B, GLCE, TPST2, TPST1, CXorf66, SLC25A40,
SLC25A41, SLC25A42, SLC25A43, SLC25A44, SLC25A45, SLC25A46, SLC25A47, SLC25A48, ATP8A2, ATP8A1, ADTRP, OR10A3, OR10A2, OR10A4, OR10A7, OR10A6, RNF167, TRIQK, NF1, RPP38-DT, SIRPB2, OR6Y1, LEPR, PEAR1, OR6C65,
EBAG9, SCARB2, TRPC6, TNFSF14, OR2T29, OR2T27, QPCTL, ATP9B, TM4SF20, ERN2, TRAC, CNTNAP3B, PKD1L2, PKD1L3, TOMM20L, HYAL4, SLC4A9, ABHD16A, CNTNAP5, CNTNAP4, OR8I2, DPEP2, OR2B2, OR2B3, ARIH2OS,
ZDHHC1, ZDHHC5, ZDHHC4, ZDHHC7, ZDHHC6, ZDHHC8, KLRD1, GPR151, GPR156, GPR155, GPR158, TMEM151B, TMEM151A, TM4SF4, IER3, CYB561D1, CYB561D2, ATPSCKMT, ANTKMT, OR5K4, OR5K1, OR5K2, OR5K3, TIRAP, PLXDC2,
PLXDC1, CCPG1, FAM241B, OR4C5, OR4C6, OR4C3, TMEM248, CATSPERQ, TMEM244, PGAP4, TMEM240, TMEM243, DCBLD1, SLC35G6, SLC35G4, SLC35G5, COX20, PCDHB8, PCDHB1, PCDHB7, OR4K15, OR4K14, OR4K17, TMTC4, TMTC3,
TMTC1, NDST1, NDST3, NDST4, OR1A2, OR1A1, GFRA4, NECTIN4, ATG9B, UGT1A8, UGT1A5, UGT1A3, OR2A42, CD163L1, SPATA31J1, C1orf115, CRB2, SPATA31F1, AIG1, OR13F1, C3orf52, SYBU, PGAM5, BTC, TMEM176A,
TMEM176B, LYPD6B, OR10V1, CD209, CD207, SLC16A14, SLC16A13, SLC16A12, VEZT, HAVCR2, OR51A7, TMEM120B, TMEM120A, KREMEN2, IL22RA1, CD200R1L, TANGO6, SPATA31A3, SPATA31A5, SPATA31A6, ADAM32, SPAM1, CD14, SEZ6, OR4F15,
OR4F16, OR4F17, OR8A1, OR2Z1, FCGR1CP, FCGR1BP, FCGR1A, KITLG, LRRTM1, LRRTM3, LRRTM2, SLC46A3, OR51G2, OR51G1, SEMA6D, SEMA6B, SEMA6C, COQ8B, ADCK5, ADCK2, OR7A10, IZUMO3, SNORD118, DNER, OR5C1,
LHFPL6, IFITM3, IFITM1, ATP11C, ATP11B, ATP11A, PI16, OR5B12, C14orf132, RXFP1, RXFP2, RXFP4, MPEG1, SIGLECL1, TRA, SLC26A3, SLC26A5, SLC26A8, POM121C, LRRC8E, LRRC8D, LRRC8B, TOR4A, OR52H1, CLTRN,
TMEM26, TMEM25, GPR162, MS4A4A, MS4A4E, OR1I1, IYD, FAM180B, CDH9, PROKR1, PROKR2, CDH3, CDH5, CDH4, CDH7, CDH6, OR2J4P, TREM1, MEGF9, SLC5A4, SLC5A8, SLC5A9, IMMT, SLC60A2, RNF215,
RNF217, EPN1, SLC7A5P2, CLEC12A, BTN3A2, BTN3A3, APOOL, AGTRAP, OR11H2, OR11H1, OR11H6, OR11H4, TNFRSF13C, OR6C76, OR6C70, RELL1, RELL2, RFT1, LILRA4, LILRA5, LILRA2, LILRA1, NFE2L1, TMEM225, CYB5R1,
ZACN, KLRC3, KLRC4, TGOLN2, MIMS1, MIMS2, ARV1, AGTR2, CD274, ABCC4, ABCC6, SLCO3A1, ENPP6, ENPP7, ENPP4, ENPP5, FA2H, BTN3A1, TIMM22, UPK3B, UPK3A, DNM1L, RNF13, FAM187B, HRH4,
TMEM212, OR5P3, OR5P2, ATP6V0E1, XPNPEP2, RETSAT, LHCGR, GJA3, GJA9, TMEM14C, TMEM14B, TMEM14A, TMEM147, TMEM145, TMEM144, TMEM141, FER1L6, FER1L4, FER1L5, TARP, LRFN5, CISD1, PLPP5, PLPP4, NEMP1,
PIGZ, ATG2A, ATG2B, PLPPR5, PLPPR1, MS4A6E, AKAP1, DNAJC4, NRN1, RNF152, RNF150, TAS2R9, TAS2R7, P2RY8, SEC61G, OR6T1, MTCL3, TAOK2, MCEMP1, SLC22A15, SLC22A10, SCARA3, UCP2, RAET1E, RAET1G,
RAET1L, SHC1, LINC00596, FRMD5, FRMD3, VPS45, BCAP29, TAS2R38, TAS2R39, DIPK1A, GASK1B, ATP9A, OR2A25, RHBDL2, ABTB3, CD300E, PTPRR, PVRIG, RGS9BP, ZDHHC15, ZDHHC14, ZDHHC17, ZDHHC16, ZDHHC11, ZDHHC13,
ZDHHC12, ZDHHC19, ZDHHC18, FRAS1, CYBC1, OR2A1, OR2A2, OR2A5, OR2A4, OR2A7, MOSPD3, ATP13A1, ATP13A3, ATP13A2, ATP13A5, ATP13A4, PCDHGA10, IZUMO2, IFITM2, TMEM229A, TMEM229B, CD300LG, CD300LD, OR10AD1, GPR160,
GPR161, COX7A1, IFI27L1, IFI27L2, TM6SF1, TM6SF2, OR5H6, OR5H1, OR5H2, PLAAT2, OR4N2, OR4N4, OR4N5, LRBA, SLC35D3, SLC35D2, COX7B, COX7C, IL1RAPL1, IL1RAPL2, PCDHA9, LRFN3, LRFN2, LRFN1, LRFN4,
OR2T3, ASPHD2, ASPHD1, PTGFRN, TMEM9B, TMEM98, KRT10-AS1, TMEM92, TMEM91, TMEM97, TMEM95, GNAI2, GNAI3, GNAI1, ACHE, POMK, WSCD1, WSCD2, OR1F1, PTPRQ, PTPRE, TFPI, TMIE, SLC25A19, SLC25A16,
SLC25A10, CLDN9, CLDN2, CLDN6, PANX1, PANX2, PANX3, TEX101, DDX19A, BIK, CMTM7, FGFRL1, CRLF2, NXPE2, KIT, ERVFRD-1, SLC25A18, TNFRSF14, CHODL, POLR2J3, OR7C2, OR7C1, OR6C1, OR6C6, OR6C4,
LRP1B, LRP10, LRP11, NIPA2, NIPA1, SLC50A1, CLDN8, MAG, JAGN1, OR2J1, VPS35L, FAR1, FAR2, MFSD2B, OR8D4, OR8D1, OR8D2, UGT2A3, OR2Y1, CHPF2, FCGR2A, OR51B2, C11orf24, ANXA13, CYB561A3,
SLC22A25, LRRC8C, APMAP, OR4F3, OR4F6, OR4F4, OR4F5, DSCAML1, OR5B21, FAM234A, ITFG1, TMEM234, TMEM237, TMEM236, TMEM230, TMEM233, TMEM232, OR2AT4, TVP23C, TVP23B, TVP23A, TMCO1, TMCO2, TMCO4, TMCO6,
HCN3, LRIT2, LRIT3, TMEM18, FAABTP, ACP4, UGT2B28, OR1N2, OR1N1, STYK1, OR11A1, OR2A12, OR2A14, NEMP2, STXBP5, S1PR2, TMEM200A, S1PR5, C1orf162, B4GALT6, PDZK1IP1, FAM162A, FAM162B, FAM171A2, FAM171A1,
CFC1B, FAM174A, DPP10, GPR180, INAFM1, TLR5, BLTP1, AWAT1, COL23A1, L1CAM, LCTL, LMF1, SLCO4A1, HACD1, OR6K3, OR6K2, OR6K6, MRS2, SLC45A3, SLC45A2, GREB1, TMEM268, TMEM9, TSPO, SLAMF9,
SLAMF8, SLAMF7, SLAMF6, SLAMF1, FKRP, SPATA31D1, ZAN, SLC9A4, SLC9A8, SLC9A9, ESR1, PRRT4, PRRT1, PRRT3, PRRT2, TLCD3B, TLCD3A, TMEM183A, KCNT1, CREB3L3, CREB3L1, CREB3L4, PLPP6, OR2L5, OR2L2,
OR2L8, CNMD, RNF24, RNF26, TMEM41A, TMEM41B, RASAL1, RASAL3, RASAL2, EGF, SLC12A1, SLC12A8, LEPROTL1, OR4Q3, OR4Q2, PRR7, GJD4, GJD2, NUP58, TMEM179, CLSTN1, APOLD1, NYNRIN, CCR7, FXYD6P3,
CDS2, CLDN22, CYP4V2, CLDN20, CLDN24, ATP2B3, ATP2B2, MS4A13, GLIPR1L2, TLCD4, TSPO2, PLB1, CYB5B, OR10K2, OR10K1, ZMPSTE24, CLEC17A, CYYR1, RNF103, PTCHD3, PTCHD1, OR4A4P, OR6S1, TMEM178A, ALG10B,
C6, C5, ADIG, CD320, SPAG4, VSIG10, IL1R2, ABHD13, OPN5, CDC50A, CDC50CP, PGRMC1, MINAR1, TARM1, PCDH11Y, STARD3, IL7R, FMR1NB, TIMD4, NCLN, OR2D3, ARMC10, MIGA1, MIGA2, OR10AG1,
OR52M1, GPR135, GPR137, GPR132, GPR139, LRRC70, PNPLA7, PNPLA6, RNF144A, THSD7B, THSD7A, GPR88, WBP1L, GPR82, GPR83, GPR84, GPR85, GPR87, NPIPB3, COX8C, COX8A, DPY19L1, TMEM119, DPY19L3, STIMATE,
TMEM114, TMEM115, TMEM116, TMEM117, SLC35A4, SLC35A5, SLC35A2, SLC35A3, ASIC5, MMD2, PMP22, BEST3, BEST2, BEST4, SLC18B1, PCDHGC3, PCDHGC4, OR13H1, OR2L13, PRG1, TIMM23B, DLK2, LTB, DYNAP, PTK2B,
UGT2A1, SLC41A1, SLC41A3, SLC41A2, CSF1, LRRN4CL, CNTN3, CNTN1, CNTN6, CNTN4, CNTN5, CNGA2, CNGA3, CNGA4, CCDC47, UNC80, XXYLT1, OR10C1, TOR1AIP1, RNF186, RNF180, RNF183, RNF182, MS4A5, MS4A3,
SYT12, SYT10, SYT14, SYT15, CYCS, LARGE2, MRC2, PILRA, TMEM170B, TMEM170A, MRAP2, OR10X1, CLEC6A, GPM6A, OR7D2, OR7D4, ABCA8, ABCA9, HTR3D, HTR3E, HTR3C, FCAMR, HS2ST1, OR2F2, ABO,
TEX261, VSIG8, VSIG4, VSIG1, SH3BP4, LMTK1, MFSD8, MFSD1, SLC33A2, SLC61A1, SLC60A1, SLC49A3, UGT2B7, UGT2B4, OR10D4P, GAPT, ARLN, IMPG2, ATP6AP1L, LY6D, LY6K, LY6H, OCLN, CFC1, SPATA25,
OR52E6, OR52E5, OR52E4, OR52E2, CYC1, SCAMP4, SCAMP3, TSPAN3, TSPAN1, TSPAN6, TSPAN4, TSPAN5, TSPAN8, SERAC1, OR5M8, OR5M9, OR5M3, XKRX, XKR5, XKR4, XKR7, XKR6, XKR3, FCMR, VSIR,
OR4A5, SYNPR, TMEM263, TMEM260, DMAC1, SFT2D3, SFT2D2, SFT2D1, TMEM190, TMEM192, TMEM196, VMA12, SHROOM3, TAFAZZIN, UXS1, SLC48A1, TMEM44, TMEM47, TMEM40, TMEM43, TMEM42, OR52K2, PIRT, OR11H12, VASN,
SLC25A2, SLC25A1, TEDDM1, VDAC3, VDAC2, UGT1A10, MISO1, APRG1, ACSL3, KLB, TMPRSS5, TMPRSS7, ABCC12, ABCC13, ABCC10, ANO8, ANO9, ANO4, ANO7, ANO1, ANO2, ANO3, CHUK, RGMB, RGMA,
OR52R1, F11R, GRID1, ST7L, OR10P1, KLHDC7A, SLC1A7, SLC1A2, SLC1A3, NOMO3, NOMO1, MTFP1, SLC2A7, SLC2A6, SLC2A3, OR6F1, CEACAM3, OR6C68, TMEM126A, TMEM126B, GSG1L, CNIH1, CNIH4, ASPNAT, FIMP1,
UQCC4, STX1B, STX10, STX18, OR9G4, MOSPD2, MOSPD1, OR9G1, DPP6, SLC71A1, TMIGD1, MALRD1, OR2T8, OR2T6, OR2T4, OR2T5, OR2T2, OR2T1, IKBIP, BCAN, GBGT1, OR51E1, OR51E2, TMEM106B, TMEM106C,
TMEM106A, RIC1, SEMA4A, SEMA4B, SEMA4C, SEMA4G, SLC9D1, SPEM1, UNC5CL, MGAT4A, MGAT4C, MGAT4B, TRPC7, VN1R2, VN1R1, VN1R4, CADM4, CADM2, CADM3, CNNM1, CNNM3, CNNM4, GNRHR2, SYNGAP1, OR1K1,
WDR83OS, CD300LF, FAXDC2, GRAMD2A, GRAMD4, POMGNT1, POMGNT2, CLDN12, CLDN10, CLDN11, CLDN16, CLDN17, CLDN14, CLDN15, CLDN18, RNF144B, DPY19L2, IGFLR1, DPY19L4, FKBP4, FKBP5, FKBP6, FKBP7, FKBP2, FKBP3,
FKBP8, FKBP9, FKBPL, NFASC, GPX8, GRAMD1C, GRAMD1B, GRAMD1A, ST6GALNAC4, ST6GALNAC3, ST6GALNAC1, MCHR2, CACHD1, YIPF1, YIPF3, YIPF2, YIPF4, YIPF7, YIPF6, CLEC10A, OR10H2, OR10H3, OR10H1, OR10H4, OR10H5,
FMO6P, BLCAP, LINGO4, LINGO3, LINGO2, LINGO1, OTOA, OR6N1, OR6N2, ELFN2, MEGF11, FAAH, ERVW-1, SLC7A14, SLC7A13, ITGA6, ITGA7, FCER1G, GGA1, GGA3, GGA2, EPB41L1, EPB41L3, EPB41L2, EPB41L5,
LRRN4, SHANK1, CDC37, KCNA7, CATSPERE, RAB27A, RAB27B, RGS6, RGS7, RGS9, BCL2L11, COX7A2L, SCN1A, SCRIB, CTSV, CARMIL2, VWF, B4GALNT1, RFNG, PIP, EPHA7, EPHA6, KCNA10, FGR, SCN9A,
KCNV2, CHRNA9, GTF2A1L, ANKS4B, DSP, LIN7A, KISS1, SEC14L3, SEC14L2, SEC14L1, SEC14L5, SEC14L4, IL13, RAB5A, TECPR1, COX6A1, COX6A2, MAGEE1, ATP6V1E2, ZNF219, SARM1, TMED8, SLC6A13, PLGRKT, KCNF1,
EPS15L1, SCN11A, ST6GAL1, SLC6A17, KRAS, CAMK2D, AMOTL1, AMOTL2, CDHR1, NOX3, AP3M1, KCNS2, KCNS3, S100A10, TNR, CTNNA2, STXBP5L, EPB41L4B, EPB41L4A, STON2, RGS11, FYCO1, IGFBP2, PSD, TM2D1,
KCNK2, MFGE8, CUX1, STAT6, KRT8, SPTBN2, APOE, CABP1, ACBD3, HTR2B, NHERF2, KRT19, KCNC2, PLA2G4F, GNG7, GNG4, GNG8, TSPAN32, DHRS7C, MYLIP, ABHD6, TWF1, SUN1, CACFD1, SCN3A,
DLG3, ARMCX3, GSK3B, AKR1A1, VAC14, LCP1, VWC2, UQCR10, EPN2, PORCN, CACNA2D2, REEP2, MAPK8IP3, IGDCC3, MFNG, PTPN6, ELOA3BP, IFNG, TOMM6, ATP6V1C2, INPP5B, ANXA2, ANXA5, GRIP1, NXF1,
VPS35, SCLT1, SHISA6, RP9, NUP62CL, ATP5F1EP2, IL17A, VWC2L, CD22, TSC2, RHOH, RHOA, HRC, ST8SIA6, ST8SIA5, ST8SIA4, ST8SIA2, FGF8, EXOC7, EXOC4, TSPEAR, EPHB6, TENM2, TENM4, GAD2,
CBL, ABCA4, ACY3, DENND4C, MYO1D, FN1, PTK2, PRKAA1, PEX26, ICOS, NAPB, NAPA, GNG10, GNG11, GNG12, GNG13, NECAP1, STC1, DTNA, ASPSCR1, PAM16, KCNIP1, CA11, TJP3, PERP,
HPGD, ATF4, CA2, CXCL9, LFNG, BIRC3, ELOA2, FMN2, H2BC1, ARSA, TGFB3, KCNMB1, TNFSF13, SNX2, SNX1, OLFM3, OLFM2, OLFM1, MSN, AP3D1, CACNA1I, MTTP, AP1M2, AP1M1, AADACL2,
FREM3, FREM1, EPB41, CPT1C, AZGP1, SYNJ2BP, KCNB1, SOX10, ZDHHC2, BTLA, SEC23B, PRSS42P, UQCRFS1, PRICKLE2, RHOQ, LRRTM4, NETO1, NETO2, MAPRE1, MYO7A, DNM1, SLC6A19, SLC6A18, TMPRSS11A, TMPRSS11B,
TMPRSS11F, UQCRC2, KHDRBS1, PLPPR4, ELOA3P, DNAJC3, ATP6V1B2, ARHGDIA, ST8SIA3, RS1, COX7A2, AP1B1, STAR, BID, RDX, TNFRSF18, KCNG1, KCNG3, KCNG4, AMHR2, HSP90AB1, CXCL12, ACP3, NPNT, FARP2,
STXBP3, STXBP6, ENY2, PRKCI, PRKCZ, PRKCQ, KCNAB1, KCNAB3, KCNAB2, IL4, BCL10, CYP11A1, SNCA, LZTS1, SCN7A, GABARAPL1, S100G, GSR, RRBP1, ELOA, ST3GAL3, ST3GAL2, ST3GAL1, ST3GAL4, PPM1A,
AP3B1, AP3B2, NUCB2, ABHD12, STON1, STON1-GTF2A1L, CDKL5, IQGAP3, SYT13, SYT11, ATP6V1G3, ATP6V1G2, ATP6V1G1, ATP4B, CSK, KCND1, KCND2, TMPRSS9, HIP1R, STX19, STK39, CXCL10, MYH9, GM2A, PANK1,
ST6GALNAC5, ST6GALNAC2, HPSE, SPTAN1, GNGT1, PICK1, SNCAIP, ZC4H2, ERC1, RAPSN, DNM2, SHC4, COL13A1, KCTD12, KCTD16, ATAD1, RIMS1, PDE2A, STRN, ERC2, SRGAP3, SRGAP2, CADPS2, CPEB1, DLGAP2,
DLGAP3, DLGAP1, ANKS1B, GRID2IP, ABI1, SRCIN1, SIPA1L1, KLHL17, LRRC7, RUSC1, FBXO45, LIN7B, SYNPO, RGS14, TAMALIN, DISC1, DLG2, KCTD8, CAMK2N1, NCS1, GOPC, MINK1, NSMF, ARHGAP32, PJA2,
UNC13A, PDLIM5, PSD3, HOMER3, HOMER2, TANC1, ARF1, CBLN1, CDK5, GPHN, NEURL1, ARC, SPTBN5, NAPEPLD, CNKSR2, GRK1, IQSEC3, MPP4, PDE6B, PDE6A, PDE6G, SRPX2, GUCA1A, GUCA1C, GUCA1B,
FOSL1, MTMR2, PRPH, RIMS4, NIPSNAP1, SYDE1, PRKCG, PHLPP2
